JUND (JunD proto-oncogene, AP-1 transcription factor subunit) (part 1 of 9)
Homo sapiens, UniBind robust binding sites

Method: ChIP-seq peaks with a well-placed motif match, within 1000 bases of a transcription start site; from most of the collection's experiments

Genes with a site, most supported first (22913):
LINC03146, LMNA, TAGLN2, PPP2R5B, SLC25A45, STAT6, ISG20, SLFN12, EMP3, AL161937.1, LINC01275, TNPO1, CLU, TRIB1, STK40, S100A2, LOC124900414, LNX2, MAP2K3, RFFL, ENSG00000227036, ENSG00000262001, FOSL2, RTN4, ENSG00000228242,
ENSG00000290044, GBE1, HEXB, AC123595.1, AC123595.2, VTRNA1-1, ENSG00000292256, LARP1, CAP2, SUN1, CREB5, LINC01778, TRAPPC3, S100A10, RNU5A-8P, AC092803.1, AC092803.4, ENSG00000289377, VIM, SLC3A2, ENSG00000289259, POGLUT3, RPAP3, ENSG00000257433, KRT8,
ENSG00000256221, TRAJ8, TRAJ7, RBM25, ENSG00000258813, MIDEAS, TNFRSF12A, SEPTIN9, TUBB6, ENSG00000266304, SPRED2, ENSG00000237945, TGFBR2, ENSG00000288758, LOC105377730, KLF10, PVT1, GSN, CAMTA1, ENSG00000237436, MAP7D1, LAMB3, AC022387.2, SLC25A28, ENSG00000260475,
ENSG00000289883, AC022509.4, SLC38A2, ENSG00000258101, TUBA1C, KRT18, ENSG00000186184, PRECSIT, EIF3J, EIF3J-DT, CLDN6, DLG4, ACADVL, H3-3B, SERPINB8, LOC105372165, CCDC159, COQ8B, SLC1A5, PRNP, BFSP1, HM13-AS1, TNRC6B, LOC124905134, TBC1D22A,
ANKRD17, SGMS2, CTNNA1, CTNNA1-AS1, LINC01011, KCTD20, PXT1, AC073957.1, ENSG00000227014, UPP1, CHILL1, AL513122.2, PTPA, AL161785.2, LINC01503, LOC124900275, WDR45, ENSG00000288053, LINC00339, LINC01635, ENSG00000289694, DYNLT4, ENSG00000290041, F3, ENSG00000288736,
AHCYL1, BCAN-AS2, LAMC1, B3GALNT2, KIAA1217, LINC02709, CELF1, RIN1, SLC38A4-AS1, HDAC7, MIR5188, ELF1, SEPTIN7P1, ENSG00000214900, RN7SL346P, ENSG00000260156, SPAG7, GAS7, MIR4738, UBALD2, BCL2, IQCN, GDF15, CAPNS1, ERCC1,
PPP1R15A, AC010327.5, RNU6-951P, TMEM127, UBXN4, CASP8, NBEAL1, RNU6ATAC38P, RIPOR3-AS1, MIR4756, P4HTM, LOC124909376, ZBTB38, ENSG00000248884, ZSCAN31, TNFAIP3, ENSG00000244167, PURB, AC004854.2, IFRD1, CTSB, JAK2, LURAP1L-AS1, AL133477.3, TRMO,
AL499604.1, NIBAN2, STXBP1, TFE3, ISG15, HES4, AL139287.1, TTC39A, SPATA1, GNG5, GBP2, ENSG00000244619, MCL1, ENSG00000288835, JMJD1C, CACUL1, TACC2, ENSG00000289518, LPXN, CLCF1, ENSG00000256514, AP003419.3, SLC38A2-AS1, IGFBP6, ERBB3,
DDIT3, LOC128125814, ENSG00000290808, RN7SL2, AL627171.1, ENSG00000282885, ENSG00000289531, ENSG00000284959, AL136040.2, ABCA15P, ENSG00000283421, MT2A, LOC388282, BCAR1, ENSG00000263798, NME1-NME2, NME1, UNK, BAIAP2, DLGAP1-AS6, DPP9, AC026803.2, AC010327.7, ENSG00000239332, EPCAM,
LBX2, LBX2-AS1, ENSG00000237753, AC068282.2, ACVR1, SDCBP2, MCTS2, Y_RNA, ENSG00000156273, CLDN14-AS1, ENSG00000289221, PDXK, CHEK2, HSCB, MAFF, SPATA12, WDR1, LOC101927259, SH3D19, RAI14, LUCAT1, Metazoa_SRP, CDC25C, ENSG00000120709, ENSG00000289467,
ENSG00000290051, LAMA2, AHI1, AHI1-DT, ENSG00000289851, DAGLB, MATCAP2, ANLN, PDAP1, BUD31, ZKSCAN1, LOC128031837, ENSG00000288640, LINC01392, LINC-PINT, ENSG00000248538, MIR3926-1, MIR3926-2, ERLIN2, LOC102723701, LINC03042, CA13, ENSG00000258256, FLJ46284, ENSG00000253669,
PLEC, FOCAD-AS1, ENSG00000289123, MSANTD3, FUNDC2, ENO1, ENO1-AS1, MTHFR, CLCN6, SH2D5, AL663074.1, WASF2, RNU5D-1, S100A16, CRABP2, DEDD, RC3H1, RC3H1-DT, ENSG00000227925, AL161640.1, ENSG00000258082, LINC01348, ITGB1-DT, DENND2B, AC124276.1,
TMEM179B, AP001160.3, PPP1R14B, PPP1R14B-AS1, ENSG00000290057, FADD, YAP1, CENATAC, PRDM10, PRDM10-DT, MAGOHB, KRT7-AS, CD63, CD63-AS1, MYL6B, MDM2, BEST3, SDSL, CIT, SRSF9, LOC105370047, TEX26-AS2, NAA16, ZNF219, RPS29,
RN7SL1, CCDC198, AC007950.2, LINC02205, PPCDC, RHBDF1, UBALD1, AC010333.3, VPS35L, PKD1L2, COTL1, ANKRD11, ANKRD40, C1QTNF1-AS1, ENSG00000289867, MYO5B, KDSR, KDSR-DT, RAB3D, TMEM205, YJU2B, RFX1, AC022098.4, ZNF227, MIR3190,
MIR3191, ZNF274, AC017002.6, COQ10B, ENSG00000274949, DSTN, RPN2, SLC9A8, CEBPB-AS1, EEF1A2, ZNRF3-AS1, MYH9, TMEM43, CSRNP1, AC092053.2, AC099541.1, COL7A1, RPL24, ENSG00000244119, HSPBAP1, SLC49A4, LEKR1, N4BP2, ENSG00000205794, SNORA26,
DANCR, LOC107986281, MIR4449, AC078850.2, PALLD, AC080188.1, CLCN3, AGA-DT, AC074194.1, ANKRD55-AS1, MEF2C, ENSG00000246334, PRR7, MIR4645, H4C5, BRD2, ENSG00000237499, AGPAT4, LINC03211, DDC-AS1, TRIP6, MIR6875, COG5, ENSG00000279086, FAM131B-AS2,
ZYX, REPIN1, DLC1, RHOBTB2, RANBP6, TCEANC, IKBKG, DHRS3, ENSG00000288927, AC254633.1, MIR4425, MIR6732, MAST2, ENSG00000237352, LOC112268239, ENSG00000289141, DNM3, CD55, LINC02608, ATF3, ENSG00000242147, OLMALINC, ENSG00000289301, BAG3, CD151,
SLC67A1, LOC124902629, ENSG00000289919, STX3, MALAT1, FOSL1, ENSG00000260877, GAB2, RAB30, GABARAPL1, EPS8, AC022509.3, ENSG00000255968, RAPGEF3, SLC48A1, KRT80, WSB2, RNF34, PSMD9, ENSG00000256950, AC069503.4, PARP4, ENSG00000258404, LINC00239, EIF5,
ENSG00000291313, SPTBN5, LOC105370792, SHC4, GSPT1, ALDOA, AC093512.1, PLEKHG4, IST1, TUBB3, AC092143.2, MIR22HG, SPOP, TGIF1, ENSG00000267764, ENSG00000290068, ENSG00000289543, AC022146.2, ENSG00000273654, ZNF233, PTPRH, RRM2, CCDC121, GPN1, ENSG00000227938,
LOC105369165, ENSG00000288986, AAK1, EVA1A-AS, FHL2, PAX8, AC074286.1, DNAJB2, SDCBP2-AS1, LINC01271, ZNF217, BTG3-AS1, RUNX1-AS1, MICALL1, UCN2, ENSG00000275348, CPEB2-DT, TMEM156, LINC02265, ANXA3, ENSG00000284968, SLC7A11, TRIM2, ARRDC3-AS1, GDF9,
UQCRQ, VTRNA1-2, LINC01366, LNC-LBCS, H4C3, H4C8, ENSG00000289447, CNPY3, ENSG00000287825, MAD2L1BP, DST, EEF1A1, EZR, EZR-AS1, AL627422.2, SRI, TES, MIR6876, HGSNAT, RDH10-AS1, AP001208.1, ENSG00000289653, FOCAD, PHF19, AL359636.1,
AL359636.2, URM1, TBL1X, ASB9, PBDC1, AL354956.1, LINC02596, RPS6KA1, SFN, RIMKLA, ENSA, SLC39A1, SLC50A1, RO60, SLC45A3, NEK2, NEK2-DT, CAPN2, PCNX2, ENSG00000251508, AL360006.1, TBCE, LOC124904559, DNMBP, SH3PXD2A-AS1,
AP2A2, AC051649.1, ZNF143, ZNF143-AS1, ALKBH3-AS1, AC087521.3, YPEL4, AP000769.2, PAK1, AP003680.1, SLC36A4, RBM7, C11orf71, ENSG00000255663, PAFAH1B2, AP001267.4, USP2-AS1, SLC2A14, ENSG00000290484, ARHGDIB, LINC00941, AC008083.2, KRT5, HOXC10, ENSG00000251151,
ENSG00000273049, ITGA5, ESYT1, AC034102.6, AC011601.1, TXNRD1, NUAK1, RNU4-2, RNF10, LOC128071547, KBTBD7, TMTC4, DMAC2L, ENSG00000258503, AL133313.1, GABPB1-IT1, GABPB1, RNU6-90P, ANXA2, USP3, SMAD3, DNASE1, ZNF764, ADGRG1, ENSG00000260851,
AP1G1, OSGIN1, UBB, EFCAB5, NR1D1, ETV4, ENSG00000267446, VEZF1, RNA5SP448, SLC25A19, SEC14L1, SNHG20, SCARNA16, MIR6516, SLC25A10, P4HB, SLC16A3, GNAL, MOCOS, NEDD4L, ATP8B3, KEAP1, ACTN4, EIPR1, AC093904.1,
ROCK2, RPS13P4, ACYP2, LGALSL, ENSG00000223935, VAMP5, PSMD14, PSMD14-DT, NFE2L2, ENSG00000233143, LOC124907995, LINC01270, ZNF512B, MIR155, APP, LOC105372988, PISD, ATF4, LOC730668, BX539320.1, AC026341.1, LOC101928105, SIAH2, ENSG00000289005, EIF4G1,
ENSG00000214145, ENSG00000249673, SLC2A9-AS1, RBPJ, RNU7-11P, ENSG00000283156, ENSG00000290817, GPAT3, TMEM144, LINC02226, MIR4458HG, AC091965.1, LOC100419318, TGFBI, SYNPO, AC110011.1, GMDS, GMDS-DT, ENSG00000230570, ENSG00000219993, MDC1, TUBB, CLIC1, ZNF76, GLO1,
ENSG00000231881, GCLC, LINC02542, ENSG00000229017, ENSG00000236591, RAET1L, LINC02901, MICALL2, ENSG00000225981, TMEM184A, RPA3, ENSG00000196295, ENSG00000231170, ZNF3, ENSG00000224897, CREB3L2, SARAF, AC044849.1, SDCBP, SYBU, TMEM65, PCAT2, NDRG1, ENSG00000280326, DENND3-AS1,
AL451137.2, CTSV, TAB3, UBA1, DNASE1L1, RERE, MFN2, AL096840.2, CASP9, ENSG00000227959, CDC42, ENSG00000285752, TENT5B, GPR3, MRPS15, FOXJ3, BTBD19, SSX2IP, KYAT3, RBMXL1, AL450468.2, CHI3L2, ENSG00000238279, SHC1, ENSG00000289103,
IFI16, UCHL5, DISP1, LOC124904546, LINC01132, LYST, ENSG00000233117, ENKUR, CREM, NCOA4, ARID5B, TYSND1, PALD1, USP54, AC073389.1, ENSG00000225652, TM9SF3, PHLDA2, AC091564.6, ACCS, ENSG00000280010, AP001363.2, NEAT1, CREBZF, DCUN1D5,
MSANTD4, LINC02703, FXYD2, VWA5A, LRRC23, DUSP16, DENND5B, KIF21A, MMP19, MYL6, MYL6B-AS1, LRP1, TSPAN31, TBC1D15, LINC02410, SLC41A2, AC084018.2, ENSG00000256128, ENSG00000215483, ENSG00000176124, ABHD4, AC243965.2, GNPNAT1, GNPNAT1-DT, ENSG00000258623,
LOC105370777, EXD1, CHP1, ENSG00000244879, CYP19A1, SNAPC5, MIR4512, ENSG00000286505, GDPGP1, CIB1, ENSG00000284626, FURIN, MAZ, AC009133.4, ENSG00000260148, ATXN1L, GSE1, ENSG00000260498, CYB5D2, CD68, SACK1G, SSH2, NF1, DUSP14, SYNRG,
AC243585.2, KRT15, EIF1, CUEDC1, RECQL5, SAP30BP, AC087289.5, MFSD11, SRSF2, ENSG00000267737, MAFG, MILIP, AP005137.2, ENSG00000264116, ADNP2, PLEKHJ1, SF3A2, MIR6789, EEF2, TIMM44, AC010336.8, RAD23A, GATAD2A, ENSG00000280023, ECH1,
MAP3K10, AXL, ZNF235, FOSB, ATF5, IL4I1, NUP62, ENSG00000239899, ENSG00000235497, LINC03063, XPO1, MIR4434, LINC02579, SNRNP27, PCBP1-AS1, LINC01823, PLEKHB2, PKP4-AS1, TANK, ENSG00000224467, AC008063.2, ENSG00000237298, CFLAR, ENSG00000237892, SP140L,
ENSG00000279164, AL359555.2, LTN1, RCAN1, ENSG00000159216, ENSG00000227702, ZBTB21, ZNF295-AS1, COMT, XBP1, Z82244.2, POLR2F-AS1, RPL3, SNORD43, SREBF2, PACSIN2, SETD5, CRELD1, RAB5A, EFHB, GLYCTK, ARF4, ENSG00000272146, ZBTB20, ARHGAP31-AS1,
AC097105.1, CDV3, TSC22D2, LINC00880, KPNA4, KRT8P12, ARL14, LINC02015, LINC02026, AC069213.1, TFRC, WDR19, ENSG00000249207, GRSF1, ODAPH, EIF4E, ANAPC10, ABCE1, ENSG00000285713, C4orf46, ETFDH, AC008875.3, ARL14EPL, SLC22A4, PPP2CA,
MIR3661, ENSG00000272772, ARHGAP26, ENSG00000288737, ENSG00000248996, N4BP3, CANX, TGILR, GCNT2P1, ENSG00000289863, CDKAL1, PSORS1C1, AL645941.1, ENSG00000288879, ZFAND3, HSP90AB1, PTP4A1, AL135905.1, LOC128125822, SCAT8, IBTK, ATG5, MIR587, AL355881.1, PERP,
STXBP5-AS1, MIR4648, LIMK1, ENSG00000290729, CYP3A5, ENSG00000004866, ENSG00000273571, FLNC, LUC7L2, FMC1, FMC1-LUC7L2, ESYT2, DNAJC5B, ENSG00000253227, RN7SL329P, C9orf72, ZBTB5, ENSG00000289159, LOC101927234, PSAT1, RNU6-1160P, RN7SL30P, LINC02846, TOR4A, USP9X,
LOC124905237, PLEKHG5, ENSG00000232912, KIF1B, DDI2, EPHA2, UBR4, LYPLA2, STX12, AL020997.2, PHACTR4, LOC107984948, LRRC41, UQCRH, ZNF687, ZNF687-AS1, MIR6737, RPS27, ADAR, CKS1B, TIPRL, ENSG00000285622, ENSG00000235083, RGS2, AC244034.2,
RPS6KC1, AL160408.4, ZMYND11, MCM10, SVIL, ZNF438, DDX21, PSAP, MRPS16, ENSG00000227540, ENSG00000271880, ENSG00000272734, AL136982.7, IFIT3, AL355490.2, SFXN3, ITPRIP, PKP3, DEAF1, EPS8L2, TRIM5, PPFIBP2, CYP2R1, MIR6073, GTF2H1,
KIF18A, METTL15, CD59, NAT10, LINC02739, ENSG00000255139, FADS3, RELA, RELA-DT, SPTBN2, RCE1, KDM2A, ALDH3B1, DHCR7, P2RY6, RAB30-DT, SYTL2, MED17, C11orf65, DDX10, UBE4A, AP004609.1, GRAMD1B, ING4, AC125494.1,
ENO2, CLSTN3, AC018653.3, ENSG00000250166, ENSG00000257906, VDR, TMBIM6, LIMA1, RNU6-1273P, LOC390332, TBK1, AC135279.4, RASSF3-AS1, SLC35E3, GLIPR1L2, METTL25, CCDC59, LOC105369908, AC138123.1, MIR5700, AC089983.2, ENSG00000286586, KBTBD6, KBTBD6-DT, ENSG00000230731,
COMMD6, TUBGCP3, ADPRHL1, CCNB1IP1, FBXO34, FBXO34-AS1, PLEKHG3, AC013451.2, AL049839.3, AL158800.1, AL118558.3, ENSG00000289482, CYFIP1, AC127522.1, NSMCE3, ENSG00000137843, ENSG00000259712, ENSG00000240163, ARIH1, ENSG00000261423, EFL1, ABHD2, AC013565.3, CIAO3, SSTR5,
SSTR5-AS1, RNPS1, ENSG00000260778, LITAF, COQ7, COQ7-DT, XPO6, ENSG00000246898, VPS9D1, WDR81, TRPV3, ZZEF1, KCTD11, CNTROB, TRAPPC1, CDRT8, SREBF1, MIEF2, USP22, KSR1, NSRP1, AC104984.2, hsa-mir-423, MIR423, MIR3184,
MIR4733HG, MIR4733, STAT5B, SP6, TMEM100, MSI2, MTMR4, ENSG00000289147, MILR1, DDX5, TRIM65, AC087289.2, MXRA7, USP36, AC100791.1, AC139149.1, HGS, ARL16, PYCR1, THOC1, ENSG00000263884, NDC80, METTL4, TTC39C, RPRD1A,
SKA1, AC027097.2, AC090409.1, CNDP2, MIDN, ENSG00000288704, TCF3, AC005256.1, GNA15-DT, ENSG00000267082, ELL, POP4, MIR4530, SERTAD1, AC010271.2, ITPKC, PPP1R13L, VASP, OPA3, ZC3H4, SCAF1, TBC1D17, AKT1S1, KLKP1, ZNF460,
ZNF460-AS1, ZNF548, ENSG00000269533, AC108488.1, ENSG00000236008, SOCS5, ENSG00000222005, CALM2, ENSG00000273269, MXD1, CHMP3, CREG2, LINC01191, AC006460.1, AC005540.1, SATB2, SATB2-AS1, CLK1, PTPRN, AC009955.2, RNU6-107P, RAB17, RAB17-DT, AP5S1, GZF1,
AL121583.1, ASXL1, TRPC4AP, OSER1, OSER1-DT, SERINC3, ADNP, ADRM1, AF124730.1, ABCG1, ENSG00000289546, MIR4761, CRYBB2P1, NF2, FBXO7, Z82244.1, JOSD1, APOBEC3B, RANGAP1, ACO2, HRH1, VGLL4, IQSEC1, ANKRD28, LOC124906232,
SHISA5, PBRM1, GNL3, SLMAP, ENSG00000285635, ENSG00000184220, ZBTB11, ZBTB11-AS1, AC079382.2, RAB7A, ENSG00000285558, PLS1, AP2M1, IGF2BP2, ETV5, ENSG00000197099, BCL6, RNU6-821P, SMIM14, SMIM14-DT, LNX1-AS2, CRACD, RUFY3, SEC31A, MTTP,
TRMT10A, ENSG00000288685, ENSG00000243280, AC097372.1, PRMT9, OXCT1, MAST4, ENSG00000229666, LYSMD3, ENSG00000250362, PAM, FNIP1, ENSG00000273217, ENSG00000279584, SEC24A, GNPDA1, SPINK13, ENSG00000253348, DUSP1, RNF44, HMGB3P22, AL138831.2, ENSG00000288904, RIPOR2, PPP1R11,
NEU1, ENSG00000225914, MIR7111, CDKN1A, DINOL, ENSG00000164393, LINC01564, ENSG00000279659, AMD1, PKIB, LOC124901391, SAMD3, FBXO5, AL080276.2, PACRG, PRKN, ADAP1, NUP42, IGF2BP3, GLI3, KPNA7, MUC12-AS1, DUS4L, DUS4L-BCAP29, PNPLA8,
CAV2-DT, ING3, UBE2H, ENSG00000244036, NUDT18, TNFRSF10B-AS1, AC087623.3, YTHDF3, ENSG00000270673, CSPP1, COPS5, PARAIL, ENSG00000253395, ENSG00000253819, RNF139-DT, RNF139, SLC45A4, ARC, ENSG00000289411, SMARCA2, PUM3, ENSG00000289552, PLGRKT, KDM4C, APTX,
KLF9, GNA14-AS1, UBQLN1-AS1, CKS2, SECISBP2, AOPEP, AL157936.1, TSTD2, NCBP1, ECPAS, RGS3, AKNA, LOC613206, ZBTB43, SLC25A25, KLHL15, DDX3X, PHF8, ALG13, CDK11A, ENSG00000227775, ACOT7, KLHL21, EMC1-AS1, ENSG00000283234,
GALE, CLIC4, ZNF593, C1orf232, SYTL1, MTMR9LP, ENSG00000290045, S100PBP, YARS1, ENSG00000235549, ZFP69B, AL356379.2, LINC01144, MMACHC, CCDC163, EFCAB14-AS1, DNTTIP2, PSMA5, LRIF1, AL360270.3, PHTF1, S100A3, S100A4, RAB13, ENSG00000285641,
MIR9-1HG, ENSG00000289593, ENSG00000290105, ENSG00000228917, MGST3, SCYL3, RABGAP1L, GLRX2, ASCL5, TMEM9, ENSG00000232296, KDM5B, KLHL12, ENSG00000271680, ENSG00000203706, DISC1, HNRNPU, WDR37, ENSG00000289994, AL513303.1, AKR1C3, GATA3, GATA3-AS1, NEBL, ENSG00000231920,
ENSG00000279029, RN7SKP241, BMS1, ALOX5, EGR2, AIFM2, ENSG00000288559, GHITM, KIF20B, AL157400.3, GOT1, GOT1-DT, CALHM3, EDRF1-DT, FANK1-AS1, PPP2R2D, TSSC4, KCNQ1-AS1, NUP98, PGAP2, RRM1, SBF2, AMPD3, HPS5, RCN1,
ENSG00000284969, PRDM11, CNOT12, AP000781.1, CCDC86, AP000777.2, B3GAT3, ZNHIT2, AP003068.3, ENSG00000278952, ZNRD2, ENSG00000260233, PDE2A-AS1, GDPD5, ENSG00000255507, CFAP68, FDXACB1, ENSG00000258529, RNU7-187P, SIK3, AP000936.1, PHLDB1, LINC02098, AC005293.1, C3AR1,
NECAP1, BICD1, BICD1-AS1, R3HDM2, DCTN2, LINC01619, ENSG00000245904, SCYL2, DEPDC4, IGF1, AC078929.1, CRY1, MVK, MMAB, SH2B3, RPL7AP60, ENSG00000290033, RPLP0, VPS37B, GOLGA3, RPL21, ENSG00000234772, ENSG00000275294, SLC7A1, LINC00426,
RFC3, TPT1, ENSG00000170919, CDADC1, ENSG00000288743, PARP2, AL355075.4, RPPH1, AJUBA, ENSG00000280129, MDP1, ENSG00000260669, AP4S1, ENSG00000151327, FRMD6, PPM1A, ARG2, LOC107984709, ZFP36L1, SRSF5, AC004817.3, TDP1, KLC1, NIPA2, KNL1,
GALK2, COPS2, ENSG00000259467, TCF12-DT, TCF12, ENSG00000285253, MAP2K1, ENSG00000259265, PRC1, SPATA41, UNKL, ABCA17P, AC018767.1, AC087190.2, BMERB1, SH2B1, TUFM, ADCY7, ENSG00000245694, HERPUD1, CPNE2, RIPOR1, ENSG00000261227, MEAK7, MTHFSD,
FLJ30679, RNF166, ANKRD11-AS2, GLOD4, MRM3, RILP, ARRB2, MIR6864, MIR6865, ALOXE3, LINC02093, TNFAIP1, IFT20, RAB34, BLMH, GRB7, CEP95, SAP30BP-AS1, CYTH1, CBX4, QTGAL, ENSG00000177337, NARS1, ENSG00000267597, ATP9B,
FSTL3, TMEM259, PTPRS, AC010336.1, MAP2K7, MIR4999, RAB11B, RAB11B-AS1, PDE4A, MIR7974, BABAM1, ENSG00000269307, COLGALT1, AC092067.1, ENSG00000289845, ENSG00000288731, ENSG00000289246, TMEM147-AS1, PLD3, C19orf47, HNRNPUL1, DEDD2, ENSG00000213904, PPP5D1P, NPAS1,
BBC3, ENSG00000278999, RPL13A, JOSD2, MYADM, ZNF547, TRAPPC2B, ENSG00000268133, RNASEH1, RNASEH1-DT, ENSG00000286905, KLF11, AC009486.1, ASXL2, SRSF7, GEMIN6, RAB1A, VTRNA2-2P, ENSG00000214533, APLF, FBXO48, SNRPG, RNU6-105P, LOC105373496, IL1RN,
RALB, DYNC1I2, ENSG00000232788, ALS2, SNORD70B, FASTKD2, MDH1B, MARCHF4, OBSL1, ENSG00000234193, CAB39, AC012076.1, SNPH, AL158042.1, SNX5, MGME1, SEC23B, ENSG00000279322, ID1, ENSG00000289875, DDX27, B4GALT5, UCKL1, HSPA13, ENSG00000226580,
ADAMTS1, ENSG00000289445, TMEM97P1, LOC101928796, COL6A1, PPIL2, YWHAH-AS1, EIF3D, SUN2, MRTFA, TRNT1, RARB, LRRFIP2, ENSG00000223797, SACM1L, ENSG00000230530, CCDC12, ZNF589, TREX1, ENSG00000228350, NFKBIZ, ENSG00000289351, SLC35G2, ENSG00000289885, ENSG00000290079,
FAM131A, SENP2, TRA2B, ACOX3, TRMT44, CLNK, CPEB2, PI4K2B, TLR6, RPL37P14, RNA5SP160, OCIAD1, COX18, CXCL8, CCNI, ENSG00000289496, AC073840.1, SMARCAD1, SMARCAD1-DT, UBE2D3, ENSG00000246560, ANK2, CAMK2D, IL15, ENSG00000287226,
NAF1, DDX60L, AC012055.1, AC027335.1, CCT5, ATPSCKMT, ENSG00000250106, MRPS30, MRPS30-DT, SREK1IP1, CWC27, CAST, AC020900.1, STARD4-AS1, YTHDC2, SAR1B, SH3RF2, GRXCR2, TTC1, AC091820.2, LINC01411, PDLIM7, HNRNPH1, TFAP2A-AS2, LOC105374971,
C6orf62, ENSG00000288851, H2BC16P, H2AC16, ENSG00000237775, HCG27, AL662844.4, PRRC2A, ENSG00000289375, WHR1, DXO, AL645941.3, TAF11, SRSF3, ZFAND3-DT, TFEB, BYSL, MED20, ENSG00000288721, LOC105375070, EFHC1, ENSG00000284999, LINC02541, SLC2A12, HECA,
AC006483.2, HDAC9, CYCS, CLDN4, YWHAG, LOC100420647, AC000065.2, BHLHA15, ZCWPW1, MEPCE, NAMPT, LINC02577, CALD1, BRAF, CHPF2, LETM2, MCM4, C8orf44, RNF19A, ENSG00000251003, NSMCE2, ENSG00000253438, MIR1208, ENSG00000254275, LY6K,
THEM6, LNCOC1, AQP3, ATOSB, TLN1, CREB3, MIR6853, TJP2, TMC1, GCNT1, UBQLN1, ENSG00000229694, AL158071.4, NINJ1, KLF4, TNC, LRRC8A, KYAT1, SSNA1, ANAPC2, PNPLA4, ENSG00000285679, GEMIN8, PIR, SYAP1,
AL592164.2, RNA5SP507, RAB39B, AL590822.1, ERRFI1, LINC02606, KLHDC7A, NR0B2, XKR8, AL512288.1, MECR, PEF1, ENSG00000235790, AC114488.3, SPOCD1, BSDC1, LSM10, NRDC, TXNDC12, BTF3L4, CC2D1B, AL513218.2, JUN, ENSG00000290013, LINC01359,
CTH, AL353651.1, ENSG00000267561, GTF2B, GBP3, LRRC8B, AL596214.1, BCAR3, AL589990.1, AL359258.2, ENSG00000273373, TMIGD3, HIPK1, NRAS, MTMR11, VPS45, ENSG00000285184, RPRD2, CDC42SE1, IL6R, ARHGEF2, DCAF8, FCRLA, ZBTB37, GAS5,
ABL2, LAMC2, ENSG00000289099, IVNS1ABP, ENSG00000237074, C1orf74, LOC102723834, MAP3K8, ENSG00000289874, ARHGAP12, AL392046.1, AL133551.1, DDX50, SAR1A, DNAJC9, DNAJC9-AS1, ADK, SNCG, BTAF1, KIF11, NFKB2, CCDC186, MIR2110, TRUB1, PSTK,
AL731577.2, ENSG00000289280, ENSG00000226900, TUBGCP2, ZNF511, ZNF511-PRAP1, DENND5A, RNF141, IRAG1-AS1, LINC02547, TSG101, ENSG00000289499, LINC02742, CSTF3, CSTF3-DT, SLC39A13, MIR3161, CTNND1, LOC102723575, WDR74, COX8A, ENSG00000256100, FKBP2, LOC114841035, SF1,
ENSG00000269038, YIF1A, GSTP1, DHCR7-DT, ARAP1, STARD10, PLEKHB1, MAML2, BIRC2, ENSG00000288833, MMP10, KBTBD3, AASDHPPT, REXO2, USP2, TRIM29, ENSG00000255966, GAPDH, MLF2, EMP1, LOC105369668, DENND5B-AS1, FGD4, MIR1293, LARP4,
TFCP2, RARG, ITGA7, RAB5B, PAN2, BAZ2A, SHMT2, AC137834.2, INHBE, METTL1, EEF1AKMT3, ENSG00000257921, SLC16A7, KICS2, ENSG00000243024, ENSG00000256083, ENSG00000257725, BTG1, LTA4H, SLC25A3, ARL1, SART3, VHRT, COQ5, SBNO1,
SBNO1-AS1, MIR8072, NOC4L, DDX51, ZNF140, HMGB1, BRCA2, ZAR1L, ENSG00000288767, ENSG00000229473, RB1, ENSG00000285448, ARHGEF7, CUL4A, TRAV8-2, NRL, IPO4, AL136295.17, MBIP, AL132857.1, FOXA1, TTC6, PNN, PNN-AS1, MIA2,
MIA2-AS1, LOC105370460, MAP4K5, ATL1, AL163953.1, DAAM1, L3HYPDH, PSEN1, ENSG00000289340, LINC01629, AC007686.3, IRF2BPL, STON2, ENSG00000275198, EVL, ENSG00000259088, HSP90AA1, SPRED1, HAUS2, LRRC57, ENSG00000285942, TRIM69, ENSG00000235390, SPPL2A, RPL32P30,
AC018904.2, RNU5B-1, PKM, ISL2, AC115102.1, CHD2, ENSG00000258754, ARRDC4, SYNGR3, AC005606.2, LYRM1, DCUN1D3, ERI2, UQCRC2, AC092119.2, IL21R, KATNIP, GTF3C1, AC145285.6, PPP4C, PRR14, FBRS, KAT8, AC135050.5, LOC100421259,
CHD9NB, AC007491.1, ACD, PARD6A, RNA5SP429, DDX19A, DDX19A-DT, CHST4, LINC01572, WDR59, ZDHHC7, URAHP, CRK, MIR22, SGSM2, CAMKK1, CTC1, PFAS, CORO6, AP2B1, PSMD3, RARA, PLEKHH3, RND2, BRCA1,
NBR2, ARHGAP27, OSBPL7, DLX4, LRRC59, AKAP1, RNF43, APPBP2, ENSG00000259349, CCDC47, DDX42, PSMC5, FTSJ3, ARSG, SLC16A5, MGAT5B, RN7SL454P, ACTG1, ENSG00000289182, NPLOC4, USP14, MYL12A, CHMP1B, RNMT, MIMS1,
SS18, ENSG00000267322, MEX3C, TCF4, ENSG00000264845, AC015819.2, PLPP2, WDR18, RNU6-2, CSNK1G2, SGTA, ZNF555, MRPL54, SNORD37, ZNF426, ZNF426-DT, ENSG00000267598, TPM4, MAP1S, TMEM147, HAUS5, HAUS5-DT, RBM42, SAMD4B, PAF1,
MED29, PCAT19, ZNF574, ENSG00000289115, IRGQ, ZNF576, SRRM5, POLR1G, DMPK, PNMA8C, CALM3, CCDC9, AC008532.1, TPRX2, SULT2B1, DKKL1, NR1H2, SBK3, ZNF543, AC144450.1, ENSG00000236790, NOL10, RN7SL832P, MIR3681HG, LDAH,
SF3B6, FAM228B, NCOA1, DNAJC27, DNAJC27-AS1, MPV17, GTF3C2, GTF3C2-AS2, CLIP4, YPEL5, THADA, AC092839.2, AC012370.1, LOC105369167, PCBP1, ENSG00000235035, CAPG, ST3GAL5, KDM3A, GCC2, LIMS1, GPR39, LYPD1, ZEB2, ZEB2-AS1,
ENSG00000275372, DHRS9, PPIG, AC079305.1, NCKAP1, OSGEPL1, OSGEPL1-AS1, HECW2, CASP10, KLF7, ENSG00000223725, MIR6809, TMBIM1, ZFAND2B, CHPF, TMEM198, INHA, ENSG00000230385, ENSG00000289018, ATG16L1, ANKMY1, HDLBP, SEPTIN2, SRXN1, LZTS3,
ENSG00000289183, AL121890.5, LOC128706665, AL121759.2, TM9SF4, FER1L4, BLCAP, SGK2, RNU6-563P, PTPN1, RN7SL672P, ADNP-AS1, GNAS, RPS21, RPS21-DT, TPD52L2, WDR4, SPATC1L, ENSG00000228404, MED15, CRKL, SNRPD3, GUCD1, GGT1, Z93930.2,
YWHAH, CSNK1E, GTPBP1, TMA7B, TRCR1, TUBGCP6, ENSG00000288871, ENSG00000289947, BHLHE40-AS1, ATG7, XPC, LSM3, DPH3, OXNAD1, NGLY1, KLHL25P1, OSBPL10, ZNF860, OXSR1, RPL14, LZTFL1, ENSG00000273356, ENSG00000242849, RPP14, HTD2,
ATXN7, VGLL3, CHMP2B, FILIP1L, TBC1D23, UMPS, ENSG00000288713, ALDH1L1, ALDH1L1-AS2, ACAD9-DT, ACAD9, ISY1, ISY1-RAB43, ENSG00000288996, TOPBP1, ENSG00000291042, AMOTL2, GYG1, ENSG00000289086, SERP1, SELENOT, CCNL1, NLGN1-AS1, B3GNT5, KLHL6-AS1,
ENSG00000226652, PCYT1A, TM4SF19, ENSG00000273331, RN7SL738P, NEUID, MAEA, NELFA, LIAS, RPL9, RHOH, CLOCK, BMP2K, HNRNPD, ENSG00000272677, THAP9, THAP9-AS1, COQ2, ABCG2, TET2, EXOSC9, SCLT1, C4orf33, ARHGAP10, CBR4,
AC084871.1, ANKRD37, ENSG00000249539, ENSG00000279450, GOLPH3, ENSG00000272086, LOC124900637, FBXO4, ELOVL7, BDP1, JMY, CHD1, LOC100289230, STARD4, RPS13P6, CDKL3, UBE2B, ENSG00000273345, ETF1, ENSG00000289155, CYSTM1, VTRNA1-3, MIR584, SH3TC2, SH3TC2-DT,
CSNK1A1, ENSG00000241907, NDST1, CLTB, ENSG00000280139, ENSG00000233937, ENSG00000230438, TUBB2A, GFOD1, SIRT5, RNF182, TDP2, ACOT13, LINC02828, ABT1, ZNF184, AL021918.5, H2BC15, H2AC15, ZNF165, PPP1R18, GPANK1, VWA7, CUTA, HMGA1,
TCP11, PIM1, CMTR1, CCND3, GTPBP2, ELOVL5, LMBRD1, CD109, CD109-AS1, UBE2J1, ENSG00000287044, TBC1D32, NCOA7, HINT3, SGK1, LOC102723690, ENSG00000234147, AL138916.1, ZC3H12D, SYNE1-AS1, IGF2R, ERMARD, DYNLT2, CHLSN, SKAP2,
FKBP14, BBS9, HERPUD2, HERPUD2-AS1, ABHD11, PPP1R35, PPP1R35-AS1, MIR4653, PLOD3, ZNHIT1, RNU6-1136P, ENSG00000228393, ENSG00000239569, SRPK2, HBP1, ST7-OT4, ST7-AS1, ENSG00000273596, ENSG00000288635, NDUFA5, LOC105375501, ENSG00000290319, LINC00513, STMP1, NDUFB2,
NDUFB2-AS1, KRABD3, AGAP3, GALNT11, PRAG1, ENSG00000253695, PINX1, LOC101929269, BIN3, TNFRSF10B, SLC25A37, PPP2R2A, ADRA1A, PPP2CB, ANK1, ENSG00000286878, AC013701.2, PDE7A, ENSG00000272192, YWHAZ, ZNF706, EIF3H, WASHC5, LRATD2, AC083843.2,
ZNF623, ZNF7, PDCD1LG2, UBAP1, LOC730098, AL162231.2, ENSG00000261215, GNE, CARNMT1, IARS1, MIRLET7A1HG, ZNF169, CDC14B, NR4A3, RAD23B, ZNF483, TRAF1, LHX6, NUP188, DOLK, FUBP3, CLCN4, SH3KBP1, RPS6KA3, AL121578.3,
TIMP1, TBC1D25, SLC35A2, OGT, GLA, HNRNPH2, LONRF3, MMGT1, SLC9A6, HCFC1, TMEM187, GNB1, KCNAB2, TNFRSF9, PARK7, ENSG00000227634, PIK3CD-AS2, FBXO44, USP48, SRRM1, AL445648.1, TMEM222, RCC1, LINC02811, NFYC,
P3H1, NSUN4, EFCAB14, CLCA4-AS1, ZNF644, EVI5, TMED5, CCDC18, STXBP3, RBM15, DDX20, LOC101928718, HIPK1-AS1, BCAS2, MIR942, WARS2-AS1, WARS2, ECM1, GABPB2, RFX5, RFX5-AS1, RIIAD1, CHTOP, ENSG00000271853, AL162258.2,
UBAP2L, LTAP1, HAX1, IL6R-AS1, GON4L, ARHGEF2-AS1, MEF2D, METTL25B, ISG20L2, DUSP23, F11R, FCRLB, C1orf226, UAP1, ENSG00000259788, Z99943.1, ENSG00000250762, SUCO, RASAL2, AXDND1, ARPC5, ELF3, ENSG00000234678, AL592146.1, AL034351.3,
SNAP47, IBA57, AL160004.1, NUP133, ENSG00000223635, ENSG00000224727, BX323046.1, ZNF669, ENSG00000286747, ENSG00000289882, KLF6, ENSG00000288755, IL15RA, ENSG00000289920, SKIDA1, ARHGAP21, MASTL, YME1L1, ENSG00000289412, PARD3, ZNF25, ZNF25-DT, AC069547.2, LOC105378305, PPA1,
ENSG00000279406, DDIT4-AS1, RN7SL284P, ZMIZ1-AS1, CCSER2, GLUD1, ANKRD22, ANKRD1, ENTPD1-AS1, RNU6-1274P, ZFYVE27, ERLIN1, SMC3, GPAM, INPP5A, PTDSS2, CHID1, SYT8, CARS1, AC108448.3, ZNF195, STIM1, TAF10, MRPL17, AC107884.2,
ENSG00000255159, TEAD1, RPS13, NUCB2, AC044839.2, CRY2, LOC101928894, FAM111B, ENSG00000289635, OSBP, FADS1, FADS2, TUT1, ENSG00000255508, RTN3, ZFTA, CDCA5, ZFPL1, ENSG00000279243, AP000769.6, ENSG00000278217, ENSG00000290026, SYT12, POLD4, RPS6KB2,
TCIRG1, C11orf24, LOC105369363, CLPB, ENSG00000256007, NARS2, TENM4-AS1, DLG2, EED, ENSG00000288809, SMCO4, SESN3, CEP57, CCDC82, CEP126, WTAPP1, PTS, MPZL3, MIR100HG, SRPRA, LINC02730, EMG1, PHB2, ENSG00000290146, APOBEC1,
ENSG00000279865, AC006581.1, APOLD1, H4C16, STRAP, C2CD5, AC087239.1, ENSG00000289928, TUBA1A, SMAGP, EIF4B, TNS2-AS1, MAP3K12, CBX5, HNRNPA1, ENSG00000289854, TMT1B, DNAJC14, TMEM198B, ENSG00000278400, LOC124902947, TSFM, XPOT, RAB21, LINC02882,
CAPS2, NAP1L1, SOCS2, SOCS2-AS1, TMCC3, NEDD1, TMPO, TMPO-AS1, TXNRD1-AS1, IFT81, ATP2A2, MAPKAPK5, MAPKAPK5-AS1, ENSG00000292259, ERP29, PTPN11, LOC105370024, RPS20P31, P2RX7, LINC02985, DIABLO, DENR, ARL6IP4, UBC, ZNF891,
ZNF10, ENSG00000256825, ZNF268, FRY, DCLK1, CCDC169, CCDC169-SOHLH2, RB1-DT, CCDC70, DIAPH3, TDRD3, UGGT2, AL353704.1, PCID2, RNASE7, DCAF11, TINF2, ENSG00000289979, KHNYN, CBLN3, SCFD1, NUBPL, ENSG00000257155, AL352984.1, BAZ1A-AS1,
SRP54, ENSG00000258704, AL121790.2, FBXO33, KTN1, PSMA3, PCNX4, PCNX4-DT, TRMT5, SLC38A6, RHOJ, PTGR2, ENSG00000258653, ZNF410, ENTPD5, GPATCH2L, AC016526.4, CPSF2, NDUFB1, CCNK, SETD3, SNORD114-28, SNORD114-27, PPP2R5C, ZNF839,
BAG5, ENSG00000279140, BRF1, ANP32AP1, DPH6, DPH6-DT, ENSG00000259380, EHD4, PLA2G4E-AS1, BLOC1S6, ENSG00000260170, MAPK6, MAPK6-DT, ARPP19, RSL24D1, ENSG00000273721, TLN2, AC103740.2, RNU5A-1, SMASR, KIF23-AS1, KIF23, PEAK1, SAXO2, SNHG21,
AC105339.6, MRPS11, MRPL46, RNU7-195P, LINC01585, MIR3175, ENSG00000289017, MIR5587, ATP6V0C, ENSG00000259784, HMOX2, CDIP1, UBN1, HAPSTR1, ENSG00000175604, AC026401.2, ENSG00000261045, IL4R, AC106739.1, CDIPT, CDIPTOSP, AC120114.2, HIRIP3, INO80E, CD2BP2
